GO term: histone H3R26 methyltransferase activity
Species: Xenopus laevis
Database: Gene Ontology annotations
Description: Catalysis of the reaction: S-adenosyl-L-methionine + (histone H3)-arginine (position 26) = S-adenosyl-L-homocysteine + (histone H3)-N-methyl-arginine (position 26). This reaction is the addition of a methyl group to the arginine residue at position 26 of histone H3.
Identifier: GO:0140903
Synonyms: histone H3R26 arginine methyltransferase activity; histone methylase activity (H3-R26 specific); histone methyltransferase activity (H3-R26 specific); histone-arginine N-methyltransferase activity (H3-R26 specific); histone-H3R26 methyltransferase activity
Parent terms: is a protein-arginine N-methyltransferase activity; is a histone H3 methyltransferase activity
Aspect: molecular function
Evidence codes: ISS sequence or structural similarity

Genes annotated directly (1):
- carm1.S (coactivator associated arginine methyltransferase 1 S homeolog): enables, ISS
